# peptidase complex

Organism: Escherichia coli K-12
Source: Gene Ontology annotations
Aspect: cellular component
Evidence codes: IBA biological aspect of ancestor; IDA direct assay

A protein complex which is capable of peptidase activity.

Genes annotated directly (2):
- tldE (metalloprotease subunit TldE): part of, IDA PMID:28943336; IBA
- tldD (metalloprotease subunit TldD): part of, IDA PMID:28943336

Further genes annotated to more specific terms (5):
- clpP (ATP-dependent Clp protease proteolytic subunit)
- clpX (ATP-dependent Clp protease ATP-binding subunit ClpX)
- hslU (ATPase component of the HslVU protease)
- hslV (peptidase component of the HslVU protease)
- sspB (ClpXP protease specificity-enhancing factor)

Identifier: GO:1905368
Synonyms: protease complex
Parent terms: is a catalytic complex
Child terms with annotated genes: endopeptidase complex (5)
